RNA 7-methylguanosine cap binding
Canis lupus familiaris, Gene Ontology annotations

Binding to a 7-methylguanosine group added cotranscriptionally to the 5' end of RNA molecules transcribed by polymerase II.

Identifier: GO:0000340
Synonyms: RNA m7G cap binding
Parent terms: is a RNA cap binding
Aspect: molecular function
Evidence codes: IBA biological aspect of ancestor; IEA electronic annotation

Genes annotated directly (2):
- A0A8I3PC57: enables, IBA
- NCBP2L (nuclear cap binding protein subunit 2 like): enables, IBA

Genes annotated directly: enables, IBA; IEA (12):
A0A8I3MGG6, A0A8I3NWB2, A0A8I3PEQ2, A0A8I3PX40, A0A8I3Q422, A0A8I3S9D5, DCPS, EIF4E, EIF4E1B, LOC100685582, LOC119866572, LOC611215

Genes annotated directly: enables, IEA (6):
NCBP1, GEMIN5, LARP1, NCBP3, AGO2, EIF4E3
